Relations of Homo sapiens COL15A1 in MSigDB transcription factor motif sets, through Pathway Commons

COL15A1 has its expression controlled by ATF2; GATA4; GTF2A1; GTF2A2; HLF; HNF1A; HNF4A; LEF1; NFE2; NFIL3; PPARA.